GO term: protein localization to kinetochore
Species: Candida dubliniensis CD36
Database: Gene Ontology annotations
Description: Any process in which a protein is transported to, or maintained at, the kinetochore.
Identifier: GO:0034501
Synonyms: protein localisation to kinetochore
Parent terms: is a protein localization to chromosome, centromeric region; is a protein localization to condensed chromosome
Child terms with annotated genes: protein transport along microtubule to kinetochore (1)
Aspect: biological process
Evidence codes: IEA electronic annotation

Genes annotated directly (3):
- CD36_32450 (uncharacterized protein): acts upstream of or within, IEA
- CDC14 (phosphoprotein phosphatase): acts upstream of or within, IEA
- IPL1 (aurora kinase): acts upstream of or within, IEA

Further genes annotated to more specific terms (1):
CD36_34770
